Organism: Homo sapiens
Source: Enrichr library ARCHS4 TFs Coexp
Set type: genes whose expression correlates most with the named gene across public RNA-seq samples
Resource: http://amp.pharm.mssm.edu/archs4

Genes (299):
RP1-131F15.2, PDIA2, NR5A2, MTMR12, PRSS1, IMPA2, KIRREL2, ARHGEF10L, REG1A, PGA5, FHIP1A, PNLIPRP1, LLGL2, RP11-331F4.4, RHOB, CEL, BTG2, INSR, SLC38A10, DNMBP, BRSK2, LOC440461, GOLGA8B, SKOR2, AMER1,
TJP1, CLMN, MUC6, USP36, PACSIN2, TECPR1, AQP12A, LNX1, MATN4, CPA2, FGFR3, PRSS2, SH3BP4, TDH, NPAS2, MACO1, ITPRID2, ALDH1L2, RP11-1212A22.1, LAMA2, SLC4A4, HPN, ERRFI1, TPRN, PER1,
ARHGAP32, FGFRL1, PLXNA2, EIF2AK3, RP11-792A8.3, MTRNR2L10, RNF144A, BACE1, CADPS2, PPP1R13B, KIFC3, AC131097.4, LRIG3, PDCD4, CELP, TBC1D8, ACADL, WWC1, AMY2B, SLC41A1, SCTR, RP11-1J11.1, RHOXF1P1, PGGHG, SLC9C1,
OTUD4, TRPV6, CTRL, PABPC4, CLPSL1, FAM149A, DUSP8, RP11-5A19.5, SIDT2, KSR1, ENTPD7, GPHA2, RASIP1, ARHGEF40, LMTK2, SPSB4, PLIN5, LRIG1, ARHGEF34P, PKHD1, ERO1B, MTCO1P12, VPS51, SOD3, HEYL,
AKAP13, LMF2, SERP1, CELA2B, BHLHA15, B3GALNT2, KCNQ1, MON2, ATG2B, ONECUT1, FOXO1, KANK4, HOOK2, TCEA3, MKNK1, GATM, LGR4, C3orf52, EPB41L4B, CHPF, FAM3B, GLIS3, TNS3, TPST2, SLC39A14,
CTD-2339M3.1, PRSS3P2, TPCN1, CHDH, RPH3AL, SYCN, CYS1, ZC3H12A, AC003989.4, SH3YL1, ZZEF1, NPHS1, GNMT, ANKRD20A5P, SLC16A12, RRBP1, KIF12, PRSS3, NR0B2, ANKRD30BL, ARL14, SLC30A2, CPA1, MROH1, ELAPOR1,
SNX18P9, PNLIP, AADACP1, TMED11P, RP5-862P8.2, SHB, ANPEP, SLC43A1, COMTD1, TUBGCP6, REG3G, SEL1L, NANOGP4, ALOXE3, OBSL1, PAIP2B, CELA2A, CELA3A, IFRD1, ATXN7, MLYCD, ZNF316, ERP27, NFIC, EEIG1,
CYP3A5, FUT1, PLA2G1B, NOVA2, MLXIP, PSMD8P1, IL22RA1, PLXNB1, SP8, TCIRG1, CDH23, RAPGEF5, KLF15, TRBV5-4, SIX5, CTRB1, LONRF3, TMEM52, REPS2, CUZD1, PPP2R2D, CELA3B, PDK4, SHC2, IFFO2,
ERN1, NRTN, RP11-958N24.1, PLEKHH3, MTRNR2L1, PNLIPRP2, HDLBP, PELI2, PTF1A, GATA6, GADD45A, KLF9, FAM174B, LENG8, SLC39A5, TMEM214, EGF, SLC16A10, ANKRD53, TSNARE1, CLPS, REG1CP, TNS1, BICDL2, WNK2,
ARHGEF28, CITED4, ZNF98, CTRC, ZSCAN12P1, SRPRA, TRHDE, TPM3P1, GUCA1C, MYO5C, RIPK4, HTT, LARP1B, COBLL1, AQP8, JUN, ANKRD20A4P, TMEM63A, TRIB1, SPINK1, SH3RF2, HS3ST4, ANXA4, SPSB1, CRLS1,
GHRL, FTLP14, GRB10, SYVN1, PKD1P1, SERPINI2, ZFHX3, TEX14, CRACR2B, RAB11FIP1, HID1, CTRB2, BAG3, NR1D1, ECHDC3, REG1B, C2CD4B, TC2N, AOPEP, KLHL21, PDZD8, ADRA2A, AKR7A3, ACADVL, NOMO3,
PGA4, MTCYBP3, ACACB, KLK1, MTUS1, SDK1, CPB1, ABCC3, TBC1D30, TNRC18, STUM, SFRP5, CFTR, SPATA13, HOMER2, GP2, RASEF, RREB1, SGMS2, HIP1R, KCTD14, AMY2A, FBXL8, ZBTB16

Gene list: RBPJL human tf ARCHS4 coexpression
